lymphocyte
Danio rerio, Alliance of Genome Resources curated wild-type expression

A cell of the B cell, T cell, or natural killer cell lineage.

Identifier: ZFA:0009250
Synonyms: lymphocytes
Parent terms: is a mononuclear cell
Child terms with annotated genes: T cell (8); B cell (12)
Aspect: zebrafish anatomy

Genes expressed here (27):
- csf3b (colony stimulating factor 3 (granulocyte) b): (Adult, RT-PCR) PMID:24128862
- cd247 (CD247 molecule): (Adult, RT-PCR) PMID:17719728
- nkl.2 (NK-lysin tandem duplicate 2): (Adult, RT-PCR) PMID:25813149
- eomesb (eomesodermin homolog b): (Adult, RT-PCR) PMID:17194477
- il4r.2 (interleukin 4 receptor, tandem duplicate 2): (Adult, RT-PCR) PMID:22547699
- lcp1 (lymphocyte cytosolic protein 1 (L-plastin)): (Larval:Day 5, RNA in situ) PMID:24124088
- trac (T cell receptor alpha constant): (Adult, RT-PCR) PMID:17719728; (Adult, RT-PCR) PMID:20732993; 1 more
- foxp3a (forkhead box P3a): (Adult, RT-PCR) PMID:29066577
- nkl.1 (NK-lysin tandem duplicate 1): (Adult, RT-PCR) PMID:25813149
- lck (LCK proto-oncogene, Src family tyrosine kinase): (Larval:Days 7-13, RNA in situ) PMID:19304954
- cd247l (CD247 antigen like): (Adult, RT-PCR) PMID:17719728
- hcst (hematopoietic cell signal transducer): (Adult, RT-PCR) PMID:17719728; (Adult, RT-PCR) PMID:17891481
- il4r.1 (interleukin 4 receptor, tandem duplicate 1): (Adult, immunohistochemistry) PMID:22547699; (Adult, RT-PCR) PMID:22547699
- fcer1g (Fc epsilon receptor IgFc epsilon receptor Ig): (Adult, RT-PCR) PMID:17719728
- nkl.3 (NK-lysin tandem duplicate 3): (Adult, RT-PCR) PMID:25813149
- csf3a (colony stimulating factor 3 (granulocyte) a): (Adult, RT-PCR) PMID:24128862
- fcer1gl (Fc receptor, IgE, high affinity I, gamma polypeptide like): (Adult, RT-PCR) PMID:17719728
- tyrobp (transmembrane immune signaling adaptor TYROBP): (Adult, RT-PCR) PMID:17891481; (Adult, RT-PCR) PMID:17719728
- cd8a (CD8 subunit alpha): (Adult, RT-PCR) PMID:17194477
- csf3r (colony stimulating factor 3 receptor): (Adult, RT-PCR) PMID:24128862
- dram1 (DNA damage regulated autophagy modulator 1): (Larval:Day 5, RT-PCR) PMID:24922577; (Larval:Day 6, RT-PCR) PMID:24922577
- actb1 (actin, beta 1): (Adult, RT-PCR) PMID:17891481
- ikzf1 (IKAROS family zinc finger 1 (Ikaros)): (Larval:Day 4, RNA in situ) PMID:27462426
- nitr9 (novel immune-type receptor 9): (Adult, RT-PCR) PMID:17891481; (Adult, RT-PCR) PMID:23049557
- pycard (PYD and CARD domain containing): (Adult, RT-PCR) PMID:39916610
- rag1 (recombination activating 1): (Larval:Day 4, RNA in situ) PMID:24101720; (Larval:Day 4, RNA in situ) PMID:27462426; 7 more
- eomesa (eomesodermin homolog a): (Adult, RT-PCR) PMID:17194477

Further genes annotated to more specific terms (13):
- baxa (BCL2 associated X, apoptosis regulator a)
- bcl2a (BCL2 apoptosis regulator a)
- bcl2l1 (BCL2 like 1)
- cd83 (CD83 molecule)
- cd86 (CD86 molecule)
- etv6 (ETS variant transcription factor 6)
- ighm (immunoglobulin heavy constant mu)
- ight2 (immunoglobulin heavy constant tau 2)
- il7r (interleukin 7 receptor)
- pax5 (paired box 5)
- rag2 (recombination activating gene 2)
- trbc1
- trbc2
